Disease: common variable immunodeficiency 1
Species: Homo sapiens
Database: Alliance of Genome Resources disease annotations
Description: A common variable immunodeficiency that has material basis in homozygous mutation in the ICOS gene on chromosome 2q33.
Identifier: DOID:0081144
Synonyms: ANTIBODY DEFICIENCY DUE TO ICOS DEFECT; CVID1
Parent terms: is a autosomal recessive disease; is a common variable immunodeficiency
Evidence codes: IAGP association of genotype and phenotype

Associated genes (1):
- ICOS (inducible T cell costimulator): implicated, IAGP
